# abnormal mitotic chromosome congression

Organism: Schizosaccharomyces pombe
Source: PomBase single-locus phenotype annotations

A cellular process phenotype in which chromosome congression is abnormal during mitosis. Chromosome congression is the alignment of chromosomes at the metaphase plate, a plane halfway between the poles of the spindle.

Genes whose perturbation gives this phenotype (7):
- alp1 (tubulin-specific chaperone cofactor D Alp1): alp1-1315 (unknown, Not assayed or wild type, microscopy) PMID:17004072; alp1-t1 (unknown, microscopy) PMID:17004072
- cam1 (calmodulin): cam1-E14 (amino_acid_mutation, Not assayed or wild type, microscopy) PMID:9264467
- csi1 (protein Csi1): csi1delta (deletion, microscopy) PMID:25057016
- dam1 (DASH complex subunit Dam1): dam1-A8-ts (amino_acid_mutation, Not assayed or wild type, microscopy) PMID:18262494
- klp5 (kinesin-8 family plus-end directed microtubule motor Klp5): klp5-Q582P (amino_acid_mutation, Not assayed or wild type, microscopy) PMID:31427431; klp5delta (deletion, microscopy) PMID:11870212
- klp6 (kinesin-8 family plus-end directed microtubule motor Klp6): klp6delta (deletion, microscopy) PMID:18262494; klp6delta (deletion, microscopy) PMID:11870212; klp6delta (deletion, microscopy) PMID:31427431
- mad1 (mitotic spindle checkpoint protein Mad1): mad1-KAKA (amino_acid_mutation, Not assayed or wild type, microscopy) PMID:26258632; mad1-KAKA (amino_acid_mutation, Not assayed or wild type, cell growth assay) PMID:26258632

Further genes annotated to more specific terms (2):
- klp2 (kinesin-14 family minus-end directed microtubule motor Klp2)
- dis2 (type 1 serine/threonine-protein phosphatase catalytic subunit Dis2)

Identifier: FYPO:0000030
Synonyms: abnormal chromosome congression at mitotic metaphase plate; abnormal chromosome congression during vegetative growth; abnormal mitotic metaphase plate congression; chromosome segregation defects, chromosome congression
Parent terms: is a abnormal cellular process during vegetative growth; is a abnormal mitotic cell cycle process; part of abnormal mitotic sister chromatid segregation
Child terms with annotated genes: abnormal mitotic metaphase chromosome recapture (5); uncentered mitotic chromosome congression (1)
